# Jeune syndrome

Organism: Homo sapiens
Source: Enrichr library Rare Diseases AutoRIF ARCHS4 Predictions
Set type: genes associated with a disease
Resource: https://amp.pharm.mssm.edu/geneshot/

Genes (200):
LDLRAD1, CAPS, TPPP3, KIAA2012, UBXN10, ODAD2, SNTN, AC026348.1, DNAL1, TSPAN19, CFAP52, IFT172, SCGB3A1, EFHC1, FHAD1, PIERCE1, VWA3A, CFAP91, IFT57, CCDC17, CFAP126, CR392000.1, CFAP43, DNAAF1, DNAH3,
SPEF1, TEX26, PLEKHG7, WDR19, HOATZ, CCDC78, C7orf57, WDR38, TMEM232, CFAP141, CROCC2, DRC9, DNAH9, CFAP263, SPAG17, CFAP70, DNAH2, PLEKHA5, DNAH10, DNAI1, TTC21A, FAM81B, FOXJ1, LRRC10B, CFAP100,
CFAP206, ANKRD66, CYP4B1, STOML3, CFAP144, CLXN, NEK10, SAXO2, LRRIQ1, IFT81, RSPH1, PLEKHS1, C6orf118, DRC7, ECT2L, TUBA4B, RSPH10B2, NPHP1, RP11-467J12.4, INTU, RGS22, CCDC190, CEP126, CFAP300, IFT22,
CFAP157, HYDIN, FRMPD2, AGBL2, ALDH3B1, DCDC2B, APOBEC4, DNAH7, CLIC6, CFAP53, DZIP1L, IFT38, DNALI1, DNAH6, EFCAB12, DCDC1, SPATA18, SAXO4, MLF1, VWA3B, SPEF2, STK33, CIMIP1, ROPN1L, CFAP46,
CABCOCO1, TOGARAM2, ZBBX, LRRC23, CDHR4, ODF2L, RSPH10B, CFAP221, ARMC3, CATSPERD, FANK1, CFAP276, TMEM67, DNAH11, CFAP65, MDH1B, AK7, DNAAF3, DNAI2, TCTN2, TEKT2, TMEM231, SCGB1A1, TTC29, ADGB,
DYNLRB2, SPAG16, ODAD3, TTLL9, ABCA13, LRRC46, FAM216B, BBOF1, KIF19, SPMIP6, MORN5, DTHD1, MARCHF10, CHST9, LRRC71, CFAP90, C11orf16, CFAP44, CC2D2A, CDHR3, PPIL6, CIMAP3, TCTN1, CNGA4, SANBR,
LRTOMT, NEK11, CXCL17, CCDC187, CIBAR2, ODAD1, CFAP45, DNAH12, EFCAB6, SPA17, EFHB, AKAP14, TEKT1, WFDC6, ODAD4, DYDC2, WFDC2, FAM227A, PCM1, CCDC60, CFAP57, MAP3K19, CETN2, SPAG6, CD164L2,
CCDC33, MAPK15, DNAH5, DNAI3, NWD1, TMEM190, C11orf97, RFX3, C1orf87, DRC1, RIBC1, LRRC43, GAS2L2, CYP2F1, ZMYND10, CFAP77, TEX9, RSPH4A, C2orf81, CAPSL, MS4A8, CCDC146, CCDC40, PRR29, DRC3
